Organism: Rattus norvegicus
Source: Gene Ontology annotations
Aspect: molecular function
Evidence codes: IDA direct assay; IEA electronic annotation; ISO sequence orthology; ISS sequence or structural similarity

Genes annotated directly (4):
- Epha1: enables, IEA; ISS; ISO
- Epha4: enables, IEA; ISS; ISO
- Epha5: enables, IDA PMID:20824214; IDA PMID:7748564; IEA; ISO
- Epha8: enables, ISS; ISO

Genes annotated directly: enables, IEA (4):
Epha10, Epha6, Epha7, Ephb1

Genes annotated directly: enables, IEA; ISO (5):
Epha2 Epha3 Ephb2 Ephb3 Ephb4

Further genes annotated to more specific terms (3):
Ephb6, Ntrk1, Ntrk3

GO term: ephrin receptor activity
Combining with an ephrin receptor ligand to initiate a change in cell activity.
Identifier: GO:0005003
Synonyms: Eph receptor activity
Parent terms: is a transmembrane receptor protein tyrosine kinase activity
Child terms with annotated genes: GPI-linked ephrin receptor activity (7); transmembrane-ephrin receptor activity (10)
